Organism: Homo sapiens
Source: Harmonizome dataset HuGE Navigator Gene-Phenotype Associations
Set type: phenotype
Association: gene-phenotype associations by automated GWAS curation
Measurement: genetic association by text-mining

Genes (40):
F2 KIR2DL4 KIR3DL2 HFE KIR3DS1 F5 GBA1 TNFRSF11B KIR2DL5B KIR2DL5A HLA-DRB1 COL2A1 MTHFR ESR2 HLA-C CLN8 IL6 VDR KIR2DS3 LINC01194 GBA2 KIR2DS1 KIR3DL1 KIR2DS5 KIR2DS4
CYP1A1 KIR3DL3 KIR2DS2 PWAR1 LDLR HLA-A UGCG KIR2DL1 ACE KIR2DL2 GBA3 BMP4 KIR2DL3 SPP1 HLA-B

Set: Gaucher Disease
A sphingolipidosis characterized by deficiency of the enzyme glucocerebrosidase which results in the accumulation of harmful quantities of the glycolipid glucocerebroside throughout the body, especially within the bone marrow, spleen and liver. (Human Disease Ontology, DOID_1926)
